separase-securin complex
Schizosaccharomyces pombe, Gene Ontology annotations

A protein complex that includes separase (a protease which cleaves cohesin as part of chromosome separation) and securin, a protease inhibitor. Chromosome separation is inhibited until securin is degraded by the Anaphase Promoting Complex (APC).

Identifier: GO:1990520
Synonyms: Cut1-2 complex
Parent terms: is a endopeptidase complex
Aspect: cellular component
Evidence codes: IDA direct assay; IPI physical interaction

Genes annotated directly (2):
- cut1 (separase): part of, IDA PMID:8978688; IPI PMID:8978688
- cut2 (securin cut2): part of, IDA PMID:8978688; IPI PMID:8978688
